# ptprj

Organism: Homo sapiens
Source: Harmonizome dataset GeneRIF Biological Term Annotations
Set type: biological term
Association: gene-biological term associations from literature-supported statements describing functions of genes
Measurement: association by literature curation

protein tyrosine phosphatase, receptor type, J. The protein encoded by this gene is a member of the protein tyrosine phosphatase (PTP) family. PTPs are known to be signaling molecules that regulate a variety of cellular processes, including cell growth, differentiation, mitotic cycle, and oncogenic transformation. This PTP possesses an extracellular region containing five fibronectin type III repeats, a single transmembrane region, and a single intracytoplasmic catalytic domain, and thus represents a receptor-type PTP. This protein is present in all hematopoietic lineages, and was shown to negatively regulate T cell receptor signaling possibly through interfering with the phosphorylation of Phospholipase C Gamma 1 and Linker for Activation of T Cells. This protein can also dephosphorylate the PDGF beta receptor, and may be involved in UV-induced signal transduction. Multiple transcript variants encoding different isoforms have been found for this gene. [provided by RefSeq, Jul 2008] (NCBI Entrez Gene Database, 5795)

Genes (6):
AKT1, MIR328, PTEN, PTPN2, PTPRJ, RET
